# TG(20:0/20:1(11Z)/20:5(5Z,8Z,11Z,14Z,17Z))

Organism: Homo sapiens
Source: Harmonizome dataset HMDB Metabolites of Enzymes
Set type: metabolite
Association: protein-metabolite associations by manual literature curation
Measurement: association by literature curation

Genes (34):
- LIPC (lipase C, hepatic type)
- CETP (cholesteryl ester transfer protein)
- APOE (apolipoprotein E)
- LIPE (lipase E, hormone sensitive type)
- MGLL (monoglyceride lipase)
- MTTP (microsomal triglyceride transfer protein)
- APOA5 (apolipoprotein A5)
- PNLIP (pancreatic lipase)
- PNLIPRP1 (pancreatic lipase related protein 1)
- APOC3 (apolipoprotein C3)
- MOGAT3 (monoacylglycerol O-acyltransferase 3)
- CPT2 (carnitine palmitoyltransferase 2)
- DGAT1 (diacylglycerol O-acyltransferase 1)
- APOA4 (apolipoprotein A4)
- LPL (lipoprotein lipase)
- PNPLA4 (patatin like domain 4, phospholipase and triacylglycerol lipase)
- CPT1A (carnitine palmitoyltransferase 1A)
- DGAT2 (diacylglycerol O-acyltransferase 2)
- MOGAT1 (monoacylglycerol O-acyltransferase 1)
- PLB1 (phospholipase B1)
- CEL (carboxyl ester lipase)
- PNPLA3 (patatin like domain 3, 1-acylglycerol-3-phosphate O-acyltransferase)
- LIPF (lipase F, gastric type)
- LIPA (lipase A, lysosomal acid type)
- PNLIPRP2 (pancreatic lipase related protein 2 (gene/pseudogene))
- P4HB (prolyl 4-hydroxylase subunit beta)
- SLC27A1 (solute carrier family 27 member 1)
- CD36 (CD36 molecule (CD36 blood group))
- APOB (apolipoprotein B)
- MOGAT2 (monoacylglycerol O-acyltransferase 2)
- LIPG (lipase G, endothelial type)
- CES1 (carboxylesterase 1)
- CPT1B (carnitine palmitoyltransferase 1B)
- APOA1 (apolipoprotein A1)

Link: http://www.hmdb.ca/metabolites/HMDB45785
